# LINC01556

Organism: Homo sapiens
Source: miEAA, miRTarBase mature

microRNAs (39):
hsa-miR-10b-3p hsa-miR-191-3p hsa-miR-1915-5p hsa-miR-2276-5p hsa-miR-24-1-5p hsa-miR-24-2-5p hsa-miR-3173-3p hsa-miR-3612 hsa-miR-3664-3p hsa-miR-3672 hsa-miR-377-5p hsa-miR-3921 hsa-miR-3942-3p hsa-miR-4313 hsa-miR-4428 hsa-miR-4436a hsa-miR-4499 hsa-miR-4513 hsa-miR-4521 hsa-miR-4649-3p hsa-miR-4653-5p hsa-miR-4695-5p hsa-miR-4712-3p hsa-miR-5000-3p hsa-miR-510-5p
hsa-miR-5100 hsa-miR-593-3p hsa-miR-6086 hsa-miR-650 hsa-miR-655-5p hsa-miR-659-5p hsa-miR-6818-3p hsa-miR-6855-3p hsa-miR-6864-3p hsa-miR-6882-3p hsa-miR-6891-5p hsa-miR-6895-3p hsa-miR-7162-3p hsa-miR-873-3p
